corticotrophin-releasing factor receptor activity
Mus musculus, Gene Ontology annotations

Combining with the corticotrophin-releasing factor family of ligands, including the urocortins, to initiate a change in cell activity.

Identifier: GO:0015056
Parent terms: is a G protein-coupled receptor activity
Aspect: molecular function
Evidence codes: IBA biological aspect of ancestor; IDA direct assay; IEA electronic annotation; IMP mutant phenotype; ISO sequence orthology

Genes annotated directly (2):
- Crhr1 (corticotropin releasing hormone receptor 1): enables, IMP PMID:11988580; IDA (part of general adaptation syndrome) PMID:22992525; IMP (has input Gnas; part of adenylate cyclase-activating G protein-coupled receptor signaling pathway; part of general adaptation syndrome) PMID:9620773; IMP PMID:9655498; 3 more
- Crhr2 (corticotropin releasing hormone receptor 2): enables, IMP PMID:10742107; IMP PMID:10742108; IMP PMID:10742109; IDA PMID:12032352; 5 more
